bone marrow cancer cell
Homo sapiens, Harmonizome dataset TISSUES Text-mining Tissue Protein Expression Evidence Scores

Set type: tissue
Association: protein-tissue associations from automated text-mining of biomedical literature
Measurement: association by text-mining

Genes (1542):
IL6, CD38, STAT3, CD79A, CSF2, IL6R, BCL2L1, JAK2, HBG2, CASP3, SDC1, ANXA5, INSR, AKT1, ITGA5, BAX, FGFR3, CD34, IFNA1, CCND1, TP53, IGF1, TNFSF10, ALB, FN1,
INS, EPOR, IL3, BCL2L11, JAK1, B2M, CD19, NFE2, USHBP1, EPO, BIRC5, HSP90AA1, INA, NCAM1, SPTB, ITGA2B, ITGA4, CASP8, CRBN, TF, PARP1, CASP9, TFRC, JUN, BCL2,
XBP1, XIAP, CCND2, TNFRSF11B, TNF, NBPF10, ITGB3, SRC, HRAS, CD40, NBPF8, CD44, IL2, IRF4, BST2, MTOR, DNAH8, HDAC9, IL5, NOP2, MAF, DKK1, CNTN5, VEGFA, NFKBIA,
ADCY2, HBB, HSPA4, NSD2, TUB, PF4, PAX5, CKS1B, MYC, STAT1, IGHV1-2, CDK4, MYEOV, IGF1R, GHR, KLRK1, ICAM1, CSF2RA, GTF2B, NPTN, FECH, CDKN1A, NR3C1, CD4, CDK6,
EDRF1, IGLV7-43, GLUL, ABCB1, CDKN2A, PRM3, HSF2, ALAS2, MAFB, TGFB1, IL1B, IGHV3-30, LPO, H1-0, PTPN11, NGF, FEN1, CD9, TNFSF13B, FASLG, SPI1, CXCL12, DEPTOR, ZHX2, MAFK,
CCL3, PDCD5, IL4, KLF1, DNMT3B, GATA1, GJA1, CD33, H3-3B, H3-3A, HPSE, H3-7, HMBS, MAPK8, DIABLO, CREB1, ODC1, LYN, SLC25A39, FTL, HADHB, FTH1, ZNF287, IBA57, TOGARAM1,
CCND3, CDK2, EGR1, CHERP, KRAS, TNFSF11, THPO, UBE3C, IL13, IL11, HADHA, CDK9, LGALS7, HSF1, HBE1, OSM, FOS, MMP9, NRAS, CD40LG, KITLG, MPL, TYK2, CNTF, LSM2,
TG, PSMA5, RPS6KB1, FGF2, PRDM1, TRIM24, GYPE, HSP90B1, NOTCH1, MAPK3, GDNF, TAL1, MAGEC1, NMB, MMP2, CDKN1B, JAG2, HLA-B, GP9, CD86, FES, TMEM14C, ACTG1, MCL1, VCAM1,
SLC1A1, IL5RA, EIF4EBP1, HLA-A, THY1, CD22, RB1, CHEK1, ACTB, CALM3, CALM2, CALM1, BIRC2, PIMREG, IL6ST, HCK, DDIT3, TUBBP5, IDE, NPRL3, MAG, CD226, DNTT, GRB2, GFAP,
C1orf35, SPTA1, GLB1, HBA1, MAGEB18, TACR1, MYB, IL1A, MAP3K20, HBA2, HOXB6, TUBBP1, PTPN6, BANF1, TSPO, BDNF, PAX2, H2AC20, H2AC18, H2AC19, CAT, ALOX12, NMBR, GYPA, HOXB7,
IRF1, CDR2, LTA, TMEM11, TNFRSF10B, FUT1, HNRNPA1, RNASEH2A, PTPRD, MAPK14, PTPN12, TAC1, EIF2AK3, PIM2, PLCB1, ADRB1, JAK3, SERPINE2, CDC37, ITGAL, IL3RA, CD58, MUC1, SPA17, CTRL,
H4C3, H4C2, H4C1, H4C6, H4C5, H4C4, H4C12, H4C11, H4C9, H4C8, FRZB, H4C15, H4C14, H4C13, H4C16, CD79B, CD27, F3, PSMB5, TBXA2R, IFNA2, FAAH, CCNB1, CPOX, CIITA,
ERN1, TTI1, SLAMF9, RPL9, FGF1, TELO2, CRP, AIFM1, NPY, EPB41, ARHGAP27, TERT, DHFR, ABCG2, MPP1, ALAS1, ENTPD4, IGF2, MICA, ACP3, CCR1, XAF1, CRKL, BECN1, IRS1,
PTEN, RGL1, RESF1, HEXIM1, SOD2, VWF, CARD14, CXCR4, ALPP, ITPRIP, PNMA6A, CDKN2C, PLAT, GSTA4, GPRC5D, H2AX, PSMC6, ALPG, ALPL, ART4, KPNB1, RASA3, CD47, HS2ST1, ZNF277,
ULBP2, ETS1, PRF1, CBL, PTGS2, BIRC3, HPRT1, FLT3, GNAQ, HMOX1, SYF2, F2R, CILK1, IL10, ZNF521, PRL, RBPJ, PTHLH, GSTA3, GNA15, ZFYVE16, NRG3, IGHV5-51, GSTA2, HLA-C,
RAC1, GSTA1, CD80, OPRM1, GNA11, SLBP, VAPA, SLC4A1, LIFR, RAP1A, IFNB1, FLT1, ISCA1, IRF2, SEBOX, S100B, BCAS3, DNMT1, FBXO9, GNGT1, TIMP1, ITGB7, CD52, TMEM51, EIF2S1,
HDAC1, EZH2, SULF2, ENDOG, MIR21, RAC3, SRGN, AKAP12, CMTM7, EEF1A1, PLAU, IKBKB, SCARA3, PLA2G1B, EGFR, SLAMF7, IFNAR2, SDHAF2, P2RY12, UBA6, XKR4, AURKA, CD82, KCNN4, NCR1,
HDAC6, PCNA, HBEGF, LYZ, IL7, SAG, ESR1, PTPN3, CNTN2, SFRP2, OAF, CDK1, TMSB4X, TXNIP, MGAM, SLC3A2, SP1, BCR, KDM4B, ITGA2, PDGFB, UPF2, HDAC8, MET, GRP,
TUBA1A, ETS2, VIP, KNG1, DEFB105B, COPS3, AURKB, CASP7, IKZF3, CD81, FANCD2, DAPK2, DFFB, ABL1, NGFR, NCCRP1, CAV1, ZKSCAN3, FUT4, TXN, MAP1LC3B, IDI1, BCKDHB, RNH1, FSD1,
FGFR1, FCGR2A, PML, GATA2, JAG1, SRRM1, HOXB5, GPX7, ANXA2R, PREB, HPD, STAT5B, P2RX7, TNFRSF1A, TIGAR, ANKHD1, DAXX, SRM, COL21A1, TMBIM6, H2AC8, H2AC4, MYCL, TIMP2, HBQ1,
JUND, WSB2, ENPP1, HIF1A, PRM1, TKTL1, PVR, F2RL2, XPO1, HSPA8, APAF1, NUDC, TLR9, FST, BIK, GPX1, RUNX2, HBZ, P2RY2, MX2, ADK, PTGIR, ERVW-1, CD5, CNTN6,
POU2F2, PPARG, FCRL4, ABCD3, LGALS4, MIR203A, SST, NDUFA5, MAGEA1, CEACAM6, BUD23, IGFBP4, ATF6, CDC25A, FGFR2, TCF3, CPA6, DNAJA1, LMAN1, CADM1, FKBP7, FKBP9, ATP5PO, CSGALNACT2, IKZF1,
AXIN1, ERMN, HABP4, HMGCR, FKBP6, SUV39H1, VSTM1, IL15, NOG, KDR, FADD, RETREG1, ADRB2, SPIB, MDM2, PSMB3, CD7, LONP1, FKBP3, REL, CNP, SPP1, LY6E, ANXA2, PIEZO1,
PLG, PSMB2, CD276, BMP2, PTAFR, RASD1, CASP2, ASF1B, MAN1B1, CXCL9, CDK11A, LIG3, ANXA4, MBTPS1, WNT3A, FCER2, NME7, HBP1, B4GALT7, PIGA, THRA, TRAF3, BNIP3, PLK1, PENK,
CARD17P, IGH, ADA, PI3, SLC40A1, SLC5A5, DEFB1, TXNRD1, ATF4, CYP2B6, CNTFR, DES, PPP1R15B, DDIT4, CFLAR, ADRA2A, LIX1, PKMYT1, RAF1, CRYAB, RPS3, CNR1, SKA1, PRAME, CCR7,
EIF4E, CCL2, ABCC3, PAH, ABCB4, IL18, VAV1, ZFPM1, MGMT, RELA, IGFBP3, ARAF, MKI67, GPX5, UNC50, FLT4, TKTL2, UBC, ARL14, SOST, CD74, GPX4, CCR5, CASP10, TNK2,
VCL, KIF11, NCBP2, SLC11A2, HOXD3, LMO2, ZNF185, PSMD10, PTK2B, RPS27A, TYRO3, CBY1, STMN1, STAT2, DLL1, CD69, CDK5R2, CLK3, DNM2, ADCY7, LAMP1, MAGEA3, DOK2, IL2RA, DECR1,
ENGASE, PTMS, BAZ1B, HDAC2, VIL1, CUX1, ADAM9, CCR2, NES, AGFG2, CD24, TLR1, PNMA2, HMGB2, SLC1A2, TACR2, B3GAT1, TNFRSF1B, LGALS3, CCKBR, HSP90AB1, HMGA2, HNRNPLL, DDB1, IGSF11,
PANX1, IGHV4-34, RPS5, BMI1, DNAJB4, CASP4, TNFRSF13B, ANP32B, CDH2, GUCY2C, SLC1A3, RBSN, HSPH1, C1R, LDHA, NPR1, DLC1, RARA, TXNL1, UBB, YY1, SMARCAD1, FKBP10, IPO4, STAT5A,
AOC3, ICAM3, SHMT1, IFT122, DAZAP2, P4HB, CCNC, NEK8, DSCR8, ADAMTS9, ATP11A, TOP1, NKTR, WWOX, NT5E, CMTM5, DUSP14, M6PR, DPAGT1, CD14, SP7, ENPP3, ADD1, GABARAP, PRB3,
TRMU, CYSLTR2, IFNAR1, MCC, GPR135, CD72, CA1, SPR, NFE2L1, HBD, TRAF4, RUNX1, SLC25A37, FAS, RPS27, KREMEN1, KIT, RAB8A, GALNT2, KCNRG, NUP155, FCMR, HSPA6, AHSP, IL9R,
UBE2D3, ABCB10, CSAG3, CSAG2, SYT12, SYT11, USP8, ART3, MEIS1, ARAP1, IFI16, OR5AC2, SPRYD3, UBE2O, NIM1K, IL4R, SBDS, PPOX, CDT1, OPRPN, SLC25A26, CBFB, NUP153, IFT57, BCAM,
ZNF83, APEH, TESC, IL10RA, DOCK4, PRDX6, GALNT1, SETD2, NBEA, PTBP3, EPX, RPS19, LGSN, PRKCB, APBB1IP, PIAS1, GARS1, CDC6, CDK19, GBP2, CD36, FOXB1, TACSTD2, IGBP1, RPP21,
SSX4, SSX4B, HOXB1, PDE3A, CYP27B1, HIRA, GP5, GH2, HSPA1L, LINC00207, ANK1, PF4V1, HOXC13, SIVA1, COBL, DLX4, TCF12, CIAPIN1, CLK1, CMAHP, CCR4, NUSAP1, MECOM, SOCS3, HELT,
NEIL1, RPL35A, MIRLET7D, FDPS, KLRC2, STAT6, HNRNPK, SPN, RGS14, TRAF6, RNPS1, CXCL16, ICAM4, ALOX5AP, DDT, IL12RB2, TFCP2, TIAL1, GATA3, MAGOH, E2F4, GNAZ, ELF4, KDM1A, MAGOHB,
PCMT1, GPC4, ABCB7, TGM1, CENPA, PDCD10, IL34, FGD1, CRIP2, TFPI, GADD45A, HLA-DRB4, PHF12, EPM2A, TGM6, DNMT3A, ABCB6, CD320, ADD2, GTF2I, SLAMF6, LIG1, SCYL1, TRAF1, LRG1,
FDFT1, OXCT2, TBXAS1, DHPS, TEX14, TANK, MRPL58, HS3ST2, CD99, USF1, SESN2, PRSS3, RAB25, RRAD, PROM1, PANX2, SMARCA5, PSMC1, UROD, TNFRSF10C, IL2RG, IQGAP1, GRIN3B, KCNA1, NXF1,
CSNK2A1, FKBP2, LILRB1, MT2A, MBOAT2, POLD1, SLC20A2, MIRLET7B, NLE1, PCBP1, ASIC1, GLRX2, SLC17A9, GAGE1, PDIA6, TNFAIP8, MAP1B, PTK7, DUSP12, MXD4, GCH1, PLEK, SSX1, CDA, EDN3,
CES2, ZNF85, ADD3, TNFAIP3, TRAP1, MAN1A1, HCFC1, FGR, CBX3, PBX2, PDGFA, PSMB7, GH1, EFR3A, CD1D, H2AC14, H2AC7, H2AC12, H2AJ, CALCOCO2, MACROH2A2, PRMT1, H2AC17, H2AB1, H2AB2,
H2AZ2, H2AC11, CCNE2, TNK1, DUSP5, CCNH, RGS10, ZFP36, CRB1, UBA1, PPBP, SUB1, CTRC, DPP8, TNFAIP2, SLPI, MNX1, TNFRSF10A, SCARB2, COG1, SORT1, IFNL1, CTLA4, CYP2R1, PXN,
ENC1, TEK, USF2, IGLV2-14, POLK, ENTPD2, XPO5, BMP6, PPIF, PDZK1IP1, WAS, SFRP1, NAAA, HSD17B1P1, PPIB, GBE1, PPP1R15A, NUAK1, LOXL1, ST3GAL4, DUSP8, IGLL5, MTSS1, BLOC1S2, FKBP5,
CKMT1A, GET1, FUT3, MICB, GLIS2, SEM1, CKMT2, POLDIP3, TGFB2, CAST, CSPG5, KCNH6, CKMT1B, LGALS1, ST6GAL1, IFNGR1, PCLAF, KLK15, CSK, CCL5, CCN1, DDX21, CTSL, TNFRSF17, PTBP1,
DMPK, B4GALNT1, ELANE, IDH2, BDKRB1, LTB4R, SYK, CDR1, CKB, NR0B2, BDKRB2, LGTN, ACVR1, PIM1, C4A, RYBP, CYP2C19, PCBP2, SELENOW, CST3, GPR37, CSGALNACT1, CBFA2T3, UBA3, MMD,
OXCT1, BCL9, NFYB, HMGB1, RHBDF1, EEF2, ANKRD23, MCRIP2, IREB2, GAS1, HADH, ACVR2A, SSTR2, KRT6A, PLP1, CCN3, CLCA4, TP63, CD8B, LAMA4, CLTA, PPY, FCGRT, SEC31A, SLC1A5,
CKM, KLF10, HOXB9, PTGER3, SSTR5, MAPRE2, KAT2B, GP6, PRNP, ADO, HDAC3, UBD, CLCA2, GTF2F1, GAGE12I, KRT31, RAN, RCOR1, BCL7C, PRIM1, SCARB1, ELOA, CEACAM1, LMNB1, ITGAD,
FUT5, PYGO2, FUT2, P2RY14, AMD1, KAT2A, ADNP, NOS2, FER, SSTR1, PPIA, ACR, MACROH2A1, LDHC, VPS11, CES1, CHST11, EBNA1BP2, MECP2, RPS3A, SLC44A1, SUDS3, HEMGN, BAGE2, DEPDC1,
TEAD2, SLC29A2, RAB5B, RBM23, RHCE, RELB, RGS8, S1PR4, GSS, RPL29, RHOD, ATP7A, SH3GL1, TPPP, PIAS3, EIF6, MAOA, RASSF1, RPL32, ACAT1, CSF1, MRTFA, HNRNPA3, TOP3A, PLA2G2A,
CCL19, GPR55, AHR, RBM3, USP7, LPL, TLR3, BCL11A, LAMC1, CCAR1, NFE2L2, ST8SIA6, BAG4, GPR85, CTF1, GP1BA, ANK2, H3C7, H3C8, H3C4, H3C12, H3C11, H3C2, NFYA, RAP2B,
HRK, HES1, LATS1, GMFB, SLC39A1, CLCA1, APP, NALF2, UROS, FOSL1, FLRT2, SAMSN1, GSTA5, KCNAB2, ZNF224, SCGB1D1, CENPE, DR1, SLC6A6, NAB1, MGAT5, FBLN2, CSN3, KDELR1, CIRBP,
ADAM17, THOP1, PKP1, PRDM2, CCNB2, AFM, CRTAM, CASP6, ADAMTS2, AGPAT2, TLR8, DENR, DMD, CREBBP, ATP6V0C, LCTL, FUT6, RNASE3, CFH, SERPINF2, S1PR2, PSMB10, RBCK1, H3C6, HOXB8,
UGT8, RPSA, CYCS, SNHG12, SLC2A11, HNRNPDL, PIWIL4, BAG2, CDC42SE2, SLC14A1, TKT, PPP1R12A, SPG7, RHD, NDUFB9, MELTF, ADCY8, H3C3, H3C10, PRM2, SDHD, TXN2, ISCU, TP53AIP1, MYCN,
IFNLR1, CYP7A1, ZNF10, IL9, ELAVL2, STING1, DAAM1, CARD10, CKAP5, H3C1, PYY, GCG, UBE2D2, TTL, RBBP9, SERPINB6, GRM8, ACO1, CLIC4, TGM2, STX3, ABO, ACTL6A, HNRNPC, SKI,
EDN1, CENPB, RAB1A, LRP4, MLF1, ASPM, ZC3H12D, SDC2, CUL4A, PIK3R2, SLC38A5, CYP20A1, HHIP, RGS19, RAB8B, VDR, F8, ITGB2, ATG5, TAL2, TPRG1L, PRKAA1, AFF1, RPS15, PRPF19,
NAPEPLD, WNK1, RHOA, GRIA4, RAP1B, BPGM, RNF19B, COX4I1, TSKU, RNASEH1, INPP5D, HDAC5, KRIT1, HEY1, MCAM, CCM2, BCL2A1, LALBA, BCL6B, CHD4, GMNN, CDC25C, IGKV3-20, SATB1, SOS2,
MGAT4B, CKAP2, EDNRA, IRS2, PDZD2, CCNG2, NAT9, MBTPS2, CYP1A1, WRN, UPF1, VEGFC, AQP4, NTF4, GAB2, ACP2, ELL2, NECTIN2, PTPRZ1, SRSF2, BTBD2, SH2B3, RNASE1, F12, ANPEP,
ID1, TFG, SP100, KLK6, PKM, STRBP, NUMA1, CAV2, BBS2, MARS1, BEND3, ZNF79, EZR, SP3, SMYD3, TFR2, CCL11, MTA1, YES1, PTN, PRLR, RAPGEF1, NUCLEOLIN, LIMK1, SLC39A2,
AQP1, FBLN1, CD70, NACA3P, RD3, LRP5, LPAR2, WNT3, MIR27B, FKBP4, NRP1, PTPN13, PRIMA1, DMTN, MIB2, PARK7, HSPA5, CDK7, ATF3, RGS16, OR10A4, IGFBP1, HLA-G, NCAPG, ATR,
GLS, EEF1A1P6, STX4, GRPR, MGAT4A, PDCD4, TM4SF1, BCLAF1, EXT2, GPR15, CSH1, SLC25A3, PITPNA, MYO1G, MSX1, CFI, F7, KLRD1, CEBPE, BOC, NTF3, RGS7, PLCG2, SNORA29, RFC1,
TMEM132D, HLA-E, MMEL1, GADD45G, KLF9, PKLR, PTPN1, KLRC1, ID4, RANGRF, DAPK1, RRAS, PGD, AK6, MAPT, ACHE, THBS4, ERG, MYBL2, HSPA9, ERC1, ULBP1, XRCC6, GSTP1, OCM2,
IFNA21, PROK1, CDC7, NFKB2, PINX1, PMP22, HPSE2, RPS7, TGFBR2, OCM, TDRD7, CSH2, STX1A, CBLL1, SLC38A2, IPO8, HOXB4, PSME2, MEGF6, REST, ORAI3, IL17A, RNGTT, LRBA, MAP4K2,
ANXA8, SOX4, CP, TRPC7, CDC20, H3C13, H3C14, H3C15, CSF1R, COL18A1, LEPR, NFIB, EIF5A, MIF, LTBP3, MDH2, SULF1, PYM1, CHI3L2, TFAP2A, HOXB2, ARHGAP1, TLR5, C19orf48P, PRDX3,
MAFF, ISG20, POU2AF1, LSM1, TMPO, SRSF3, NFIA, AAK1, PCSK6, MAFG, MDH1, IFNA17, FCGR1A, RBM15, PISD, GNG8, KIF18A
